Organism: Homo sapiens
Source: ChEA3 tissue library, lung
Content: genes co-expressed with the factor in samples of this tissue

Co-expressed genes (300):
RBFOX2, PCDHB15, TP53BP1, MBTPS1, ADGRA3, ZMYM4, SMARCAD1, EIF4B, EXOC7, SCARB2, ANKRD50, SPIN1, APPBP2, CHD4, SP1, PSD3, TOP2B, TEAD2, MOXD1, FAT1, UBE3A, DHX15, PIP4K2B, ZCCHC14, SESN3,
CTNND1, CAMSAP2, EDNRA, CHD8, MIB1, LDB1, FEM1B, SMAD5, SMARCA5, KHNYN, DDX6, CPE, SF3B1, TRAPPC11, ZNF300, ZNF354C, FAT4, ZNF510, ZC3H11A, CTNNB1, PRRC2B, DPY19L4, PCDHGB7, TGFB3, RYK,
DYNC1LI2, MTX3, KDM5B, ZNF740, USP19, ANKRD17, GPR107, ACIN1, PCGF3, PCDHGA11, EIF3E, YAP1, ZBTB6, DHX40, ADD1, ZFTA, PCDHB12, NOTCH2, ABL1, DNAJC13, CAPRIN1, AKAP11, SP3, KIDINS220, RABGAP1,
SPECC1L, RIC1, WDR82, SCAF8, SLITRK6, LAMA4, PGAP1, TCF12, ADAR, CAMSAP1, UBTD2, FZD6, NBR1, TCAF1, ST13, CUL7, ZNF189, NYNRIN, ADAMTS15, APP, PCDHGA2, RPL7A, DDX17, PTPRG, CLTC,
GUCY1A2, DLG3, GOPC, FAM168A, TSPYL5, TTC3, CTDSP2, C5orf24, ZNF112, FZD1, FAM168B, MTA2, ZNF532, PRR14L, SEPTIN8, PAGE5, NSD1, HECTD1, PJA2, FRS2, AF186192.5, PPP4R2, DOCK1, TANC1, CNOT1,
SNAI2, FBN1, COL14A1, SEPTIN2, TRIP12, RB1CC1, AFF4, EPC2, MTSS2, KDM4A, HP1BP3, CD109, CRYBG3, SH3PXD2A, GPSM2, SMAD4, ZDHHC17, HECTD2, TCF20, RNF169, ZHX1, ECPAS, DIP2B, NXF2, WDFY3,
AHNAK, CSDE1, RP11-589M2.1, GPRASP2, EFNB3, RBM12B, COL3A1, ADGRL2, LAMB1, MTNAP1, DCAF7, MCC, MFAP3, PLPPR4, RAD23B, MEX3C, PKN2, FOXR2, PDZRN3, BIVM-ERCC5, PABPC4L, CCAR2, KLHDC10, SLC30A9, DYRK1A,
ZNF197, PCDHGB3, AP1G1, RC3H2, CLIC4, PCDHGB2, ZNF608, GTF2I, ASAP3, RANBP2, UBXN7, TRIB2, ZNF132, GANAB, FBXL7, GPR161, IGHVIII-38-1, CTNNA1, SLC2A12, MYO1B, FUBP1, LIFR, PIEZO2, PUM2, COPS2,
HCFC2, LLNLF-191C12.1, EEF1G, UBR5, ZCCHC24, ZEB1, CDC50A, HTR2C, BAGE5, ITGAV, ZFP91, CPNE3, RP11-167P23.4, BCL9, PTPRD, DESI2, TSC1, PIK3CA, RCC2, EDEM3, ZFYVE9, MMP16, MED23, YES1, CU104787.1,
HTT, ZNF304, CTBP2P1, RGL1, DHX9, COG4, RP11-21I4.3, DDR2, XPO7, SH3PXD2B, MPDZ, GTF2IP6, MEOX2, NUMA1, RSPO2, RTL6, GLI3, AMOTL1, HDLBP, FXR1, CDH11, MTMR3, ATXN1L, GABPA, TMTC2,
PCDHA3, USP22, COPA, SEC31A, ZNF733P, TXLNA, ZFP62, BLTP2, AC008746.5, RP11-754I20.1, ZBTB39, ZC3H7B, ARHGAP20, SMARCD2, PKP4, TBC1D9, QARS, WNT2, ZMYM2, COX7B2, MIER3, COL4A5, PCDHGA9, CASK, MED13,
HUWE1, MAN1B1, AC009237.11, TBC1D16, PLCG1, PDIK1L, FBLN2, WDR26, RPL12, MAEL, LAMB2, PHF2, CMTR1, UBR3, XPO1, ENTPD4, AKT1, PDS5A, PPM1AP1, SNX18P24, OXR1, POLR2B, COL21A1, HOMER2P1, USP51

Transcription factor: ZNF436 (zinc finger protein 436)
